GO term: cardiolipin synthase (CMP-forming) activity
Species: Rattus norvegicus
Database: Gene Ontology annotations
Description: Catalysis of the reaction: a CDP-1,2-diacyl-sn-glycerol + a 1,2-diacyl-sn-glycero-3-phospho-(1'-sn-glycerol) = a cardiolipin + CMP + H+.
Identifier: GO:0043337
Synonyms: CDP-diacylglycerol-phosphatidylglycerol phosphatidyltransferase activity
Parent terms: is a phosphatidyltransferase activity
Aspect: molecular function
Evidence codes: IBA biological aspect of ancestor; IDA direct assay; IEA electronic annotation; ISO sequence orthology; ISS sequence or structural similarity

Genes annotated directly (1):
- Crls1 (cardiolipin synthase 1): enables, IDA PMID:1657995; IEA; ISS; IBA; 1 more
